# regulation of cell-cell adhesion

Organism: Rattus norvegicus
Source: Gene Ontology annotations
Aspect: biological process
Further genes annotated only to more specific terms: 483
Evidence codes: IBA biological aspect of ancestor; IEA electronic annotation; IMP mutant phenotype; ISO sequence orthology; ISS sequence or structural similarity

Any process that modulates the frequency, rate or extent of attachment of a cell to another cell.

Genes annotated directly (10):
- Zdhhc2 (zDHHC palmitoyltransferase 2): involved in, ISS; IEA; ISO
- Fut7 (fucosyltransferase 7): involved in, ISS; ISO
- Podxl (podocalyxin-like): involved in, IEA
- Jak2 (Janus kinase 2): involved in, IEA
- Adam8 (ADAM metallopeptidase domain 8): involved in, IBA; IEA; ISO
- Ephb3 (Eph receptor B3): involved in, IEA; ISO
- Celsr2 (cadherin, EGF LAG seven-pass G-type receptor 2): involved in, IMP PMID:15955893
- Epha7 (Eph receptor A7): involved in, ISS; IEA; ISO
- Efna5 (ephrin A5): involved in, ISS; IBA; ISO
- Cd24 (CD24 molecule): acts upstream of or within, ISO | involved in, IBA

Genes annotated directly: involved in, ISO (5):
- Mink1 (misshapen-like kinase 1)
- Sfn (stratifin)
- Pkhd1 (PKHD1 ciliary IPT domain containing fibrocystin/polyductin)
- Epha3 (Eph receptor A3)
- Src (SRC proto-oncogene, non-receptor tyrosine kinase)

Genes annotated directly: acts upstream of or within, ISO (4):
Nrarp Lef1 Itgal Wnt4

Identifier: GO:0022407
Parent terms: is a regulation of cell adhesion
Regulates: regulates cell-cell adhesion
Child terms with annotated genes: negative regulation of cell-cell adhesion (219); positive regulation of cell-cell adhesion (314); regulation of cell-cell adhesion mediated by integrin (13); regulation of homotypic cell-cell adhesion (41); regulation of heterotypic cell-cell adhesion (22); regulation of calcium-dependent cell-cell adhesion (1); regulation of calcium-independent cell-cell adhesion (2); regulation of cell-cell adhesion involved in gastrulation (10); regulation of synaptic membrane adhesion (7); regulation of leukocyte cell-cell adhesion (376); regulation of homophilic cell adhesion (3); regulation of cell-cell adhesion mediated by cadherin (19)
